GO term: ABC-type bile acid transporter activity
Species: Canis lupus familiaris
Database: Gene Ontology annotations
Description: Enables the transfer of a solute or solutes from one side of a membrane to the other according to the reaction: cholate(in) + ATP + H2O = cholate(out) + ADP + phosphate + H+.
Identifier: GO:0015432
Parent terms: is a bile acid transmembrane transporter activity; is a ATPase-coupled carboxylic acid transmembrane transporter activity; is a ATPase-coupled lipid transmembrane transporter activity; is a ABC-type transporter activity
Aspect: molecular function
Evidence codes: IBA biological aspect of ancestor; IDA direct assay; IEA electronic annotation; ISS sequence or structural similarity

Genes annotated directly (2):
- ABCB11 (ATP binding cassette subfamily B member 11): enables, IDA PMID:18985798; ISS; IBA; IEA
- ABCC11 (ATP binding cassette subfamily C member 11): enables, IEA
